Organism: Homo sapiens
Source: PTMsigDB
Category: WikiPathways pathway sites

Proteins with sites that go up (5):
- MAP2K1 (mitogen-activated protein kinase kinase 1): S218 up; S222 up
- MAPK3 (mitogen-activated protein kinase 3): T202 up; Y204 up
- CTNNB1 (catenin beta 1): S33 up; S37 up; T41 up
- MAPK1 (mitogen-activated protein kinase 1): Y187 up; T185 up
- MAP2K2 (mitogen-activated protein kinase kinase 2): S222 up; S226 up

Signature: Breast cancer pathway
